Set: BCPAP THYROID
Species: Homo sapiens
Database: Enrichr library Cancer Cell Line Encyclopedia
Set type: genes highly expressed in a cancer cell line relative to other lines
Resource: https://portals.broadinstitute.org/ccle/home

Genes (195):
AAR2, ACSS3, ADAM21, ADAMTS5, ADGRE1, ADGRL4, AGBL2, AGXT2, AJAP1, ANKRD33, APCDD1L, ARFGAP1, ARHGEF4, ARMCX4, ASAP3, ATP6AP1L, AZIN2, BET1L, CABS1, CALCOCO1, CATSPER1, CCBE1, CCNL2, CD209, CDH12,
CDH18, CDON, CHRDL1, CHST6, CLSTN1, COLEC10, CPA4, CSN1S1, CSN2, CSN3, CUL7, CXCL6, CYP2E1, DALRD3, DDO, DKK2, DMAP1, DMBT1, DNHD1, DOK5, DTWD1, EDNRA, ENTPD4, ESRG, F2RL2,
FAM174B, FBLN7, FBXL14, FDCSP, FER1L4, FMNL3, FPR1, FRZB, GALNT15, GDNF, GLIS3-AS1, GTF2F1, GUCY1A2, HELZ2, HOXA3, HTN1, HTN3, HTR7, IDO1, IDO2, IK, IL13RA2, IL24, IL33, IL4I1,
INHBA, INTS11, KIAA0319L, LDB2, LETMD1, LHX1, LINC00470, LINGO2, LOC100128071, LOC100129196, LOC100130331, LOC100133190, LOC100272228, LOC100505639, LOC100505664, LOC100505768, LOC100506272, LOC100506827, LOC100507065, LOC100507392, LOC100507547, LOC143188, LOC148413, LOC284080, LOC285084,
LOC285441, LOC339535, LOC400655, LOC643529, LOC727924, LOC90499, LSAMP, LTBP4, LVRN, LY6S-AS1, MAGEB1, MAGEB2, MKX, MMP13, MSR1, MTHFR, MYCT1, MYG1, NAA11, NBR1, NCAM1, NCKAP5, NECAB2, NETO1, NEURL2,
NF1, NOTCH4, NOX4, NPFFR2, NRDC, ODAD2, OPRPN, OR4N4, PANX3, PAPPA, PATE1, PCDHGC3, PDE10A, PDE7B, PDPN, PEF1, PHF1, PIANP, PID1, PLEKHM2, PLPP3, PNPLA2, PRKAG1, PRPF6, PRR29,
PTGFR, PTPRU, RASSF9, RGL2, RNF181, RSPH9, RSPO4, SCARF1, SCN1B, SEMA3F, SF3B2, SIRPB1, SIRPG, SKIC2, SLITRK1, SMOC1, SMR3A, SMR3B, SNTG1, SPACA6, SPMIP4, STAT2, STATH, STX16, THEMIS2,
THSD4, TIE1, TM9SF4, TMEM132D, TMEM8B, TNFSF11, TPCN1, TRIML2, TSC2, UBE3B, UCN, VPS39, VPS9D1, YPEL4, ZHX3, ZNF404, ZNF436-AS1, ZNF446, ZNF471, ZSWIM1
